Phenotype: abnormal bronchus epithelium morphology
Species: Mus musculus
Database: Mouse Genome Informatics, Mammalian Phenotype annotations of single-gene genotypes
Description: any structural anomaly of the epithelial layer of the bronchi
Identifier: MP:0010943
Synonyms: abnormal bronchial epithelium morphology
Parent terms: is a abnormal bronchus morphology; is a abnormal lung epithelium morphology
Child terms with annotated genes: bronchial epithelial hyperplasia (5)

Genes whose perturbation gives this phenotype (8):
- Adamtsl2 (ADAMTS-like 2): Adamtsl2<tm1b(KOMP)Wtsi>/Adamtsl2<tm1b(KOMP)Wtsi> PMID:25762570
- Ank3 (ankyrin 3, epithelial): Ank3<tm2.2Bnt>/Ank3<tm2.2Bnt> PMID:23530049
- Hgsnat (heparan-alpha-glucosaminide N-acetyltransferase): Hgsnat<tm1a(EUCOMM)Wtsi>/Hgsnat<tm1a(EUCOMM)Wtsi> PMID:27491071
- Hoxa5 (homeobox A5): Hoxa5<tm1Rob>/Hoxa5<tm1Rob> PMID:9441679
- Nkx2-1 (NK2 homeobox 1): Nkx2-1<tm1Shk>/Nkx2-1<tm1Shk> PMID:8557195
- Nkx2-9 (NK2 homeobox 9): Nkx2-9<tm1Jlck>/Nkx2-9<tm1Jlck> PMID:17079460
- Pam (peptidylglycine alpha-amidating monooxygenase): Pam<tm1Jep>/Pam<tm1Jep> PMID:16225857
- Sftpc (surfactant associated protein C): Sftpc<tm1Swg>/Sftpc<tm1Swg> PMID:12519727

Further genes annotated to more specific terms (4):
Errfi1, Gpr4, Robo1, Thbs1
